ARRDC3
Homo sapiens, miEAA, miRTarBase mature

microRNAs (23):
hsa-let-7a-5p, hsa-miR-130b-3p, hsa-miR-130b-5p, hsa-miR-148a-3p, hsa-miR-181a-5p, hsa-miR-181b-5p, hsa-miR-181c-5p, hsa-miR-181d-5p, hsa-miR-182-5p, hsa-miR-19a-3p, hsa-miR-19b-3p, hsa-miR-335-5p, hsa-miR-3675-3p, hsa-miR-4691-5p, hsa-miR-4753-3p, hsa-miR-516a-3p, hsa-miR-516b-3p, hsa-miR-5193, hsa-miR-660-3p, hsa-miR-6749-3p, hsa-miR-6792-3p, hsa-miR-7162-5p, hsa-miR-877-3p
